Organism: Homo sapiens
Source: GTRD 20.06 (part 1 of 14)
Method: at least one ChIP-seq meta-cluster of the factor in the promoter, -1000 to +100 bp from the transcription start site

Bound genes (34642):
5S_rRNA, 7SK, A1BG, A1BG-AS1, A1CF, A2M, A2M-AS1, A2MP1, A3GALT2, A4GALT, AAAS, AACS, AACSP1, AADACL3, AADACL4, AADACP1, AADAT, AAGAB, AAK1, AAMDC, AAMP, AANAT, AAR2, AARD, AARS1,
AARS2, AARSD1, AASDH, AASDHPPT, AASS, AATBC, AATF, ABALON, ABAT, ABCA1, ABCA10, ABCA11P, ABCA13, ABCA15P, ABCA17P, ABCA2, ABCA3, ABCA4, ABCA5, ABCA6, ABCA7, ABCA8, ABCA9, ABCA9-AS1, ABCB10,
ABCB11, ABCB4, ABCB6, ABCB7, ABCB8, ABCB9, ABCC1, ABCC10, ABCC11, ABCC12, ABCC13, ABCC3, ABCC4, ABCC5, ABCC5-AS1, ABCC8, ABCC9, ABCD1, ABCD1P2, ABCD2, ABCD3, ABCD4, ABCE1, ABCF1, ABCF2,
ABCF3, ABCG1, ABCG2, ABCG4, ABHD1, ABHD10, ABHD11, ABHD12, ABHD12B, ABHD13, ABHD14A, ABHD14A-ACY1, ABHD14B, ABHD15, ABHD16A, ABHD16B, ABHD17A, ABHD17B, ABHD17C, ABHD18, ABHD2, ABHD3, ABHD4, ABHD5, ABHD6,
ABHD8, ABI1, ABI2, ABI3, ABI3BP, ABITRAM, ABL1, ABL2, ABLIM1, ABLIM2, ABLIM3, ABO, ABR, ABRACL, ABRAXAS1, ABRAXAS2, ABT1, ABTB1, ABTB2, ABTB3, AC000035.1, AC000058.1, AC000067.1, AC000068.2, AC000068.3,
AC000403.1, AC001226.1, AC002064.2, AC002091.1, AC002094.4, AC002101.1, AC002128.1, AC002310.2, AC002310.4, AC002347.2, AC002368.1, AC002375.1, AC002401.1, AC002456.1, AC002470.1, AC002472.1, AC002480.2, AC002480.4, AC002511.1, AC002519.1, AC002563.1, AC003070.1, AC003087.1, AC003092.1, AC003101.2,
AC003102.1, AC003685.1, AC003688.2, AC003965.2, AC003973.1, AC003982.1, AC003986.1, AC003986.2, AC003986.3, AC003991.1, AC004052.1, AC004053.1, AC004054.1, AC004067.1, AC004069.1, AC004080.1, AC004080.4, AC004147.1, AC004147.5, AC004156.1, AC004160.1, AC004217.1, AC004223.2, AC004233.1, AC004233.2,
AC004241.4, AC004257.1, AC004263.1, AC004449.1, AC004461.2, AC004466.1, AC004466.2, AC004466.3, AC004470.1, AC004471.1, AC004494.1, AC004520.1, AC004522.3, AC004528.1, AC004528.2, AC004542.1, AC004543.1, AC004584.3, AC004597.1, AC004637.1, AC004656.1, AC004702.1, AC004706.1, AC004771.2, AC004771.3,
AC004771.4, AC004801.3, AC004803.1, AC004817.3, AC004825.2, AC004832.4, AC004837.3, AC004839.2, AC004854.2, AC004869.2, AC004870.2, AC004870.4, AC004875.1, AC004877.1, AC004882.2, AC004895.1, AC004908.2, AC004917.1, AC004918.4, AC004920.1, AC004930.1, AC004943.1, AC005005.4, AC005013.1, AC005034.3,
AC005041.3, AC005046.1, AC005082.1, AC005096.1, AC005100.1, AC005162.2, AC005224.1, AC005225.2, AC005225.3, AC005229.4, AC005256.1, AC005261.2, AC005277.1, AC005280.1, AC005288.1, AC005303.1, AC005304.1, AC005306.1, AC005307.1, AC005323.2, AC005324.5, AC005329.2, AC005332.1, AC005332.2, AC005332.4,
AC005332.6, AC005332.7, AC005339.1, AC005342.1, AC005342.2, AC005344.1, AC005355.1, AC005379.1, AC005381.1, AC005383.1, AC005387.2, AC005392.1, AC005394.1, AC005479.1, AC005479.2, AC005480.1, AC005486.1, AC005519.1, AC005520.3, AC005520.5, AC005523.1, AC005529.1, AC005537.1, AC005540.1, AC005544.1,
AC005544.2, AC005546.1, AC005562.1, AC005580.1, AC005586.2, AC005592.1, AC005597.1, AC005606.2, AC005609.2, AC005609.4, AC005609.5, AC005614.1, AC005618.1, AC005618.2, AC005625.1, AC005632.3, AC005696.1, AC005696.2, AC005722.4, AC005726.1, AC005726.5, AC005736.2, AC005740.4, AC005746.1, AC005746.2,
AC005757.1, AC005759.1, AC005776.2, AC005779.2, AC005785.1, AC005786.2, AC005789.1, AC005828.2, AC005828.3, AC005828.4, AC005828.5, AC005837.4, AC005840.2, AC005841.1, AC005856.1, AC005863.1, AC005899.3, AC005899.6, AC005899.8, AC005901.1, AC005908.2, AC005909.1, AC005912.2, AC005920.1, AC005920.2,
AC005920.3, AC005920.4, AC005921.2, AC005944.1, AC005954.1, AC005954.2, AC005972.1, AC005972.3, AC006003.1, AC006013.1, AC006017.1, AC006026.3, AC006027.1, AC006033.2, AC006058.3, AC006076.1, AC006111.1, AC006111.2, AC006111.3, AC006115.1, AC006116.5, AC006116.6, AC006116.9, AC006146.1, AC006157.1,
AC006159.1, AC006213.2, AC006238.1, AC006270.1, AC006296.2, AC006299.1, AC006305.1, AC006357.1, AC006372.2, AC006435.1, AC006435.3, AC006441.3, AC006449.1, AC006449.2, AC006449.6, AC006450.1, AC006450.2, AC006483.2, AC006487.2, AC006504.7, AC006511.4, AC006538.1, AC006547.2, AC006566.1, AC006581.1,
AC006581.2, AC006946.3, AC006947.1, AC006960.2, AC006960.3, AC006967.3, AC006974.2, AC007001.1, AC007014.1, AC007014.2, AC007029.1, AC007036.1, AC007036.2, AC007036.3, AC007099.2, AC007100.1, AC007114.2, AC007159.1, AC007193.1, AC007193.2, AC007220.1, AC007223.1, AC007228.1, AC007249.1, AC007250.1,
AC007272.1, AC007278.1, AC007278.2, AC007283.1, AC007285.2, AC007292.3, AC007326.2, AC007333.1, AC007347.1, AC007349.1, AC007349.2, AC007370.2, AC007375.3, AC007383.3, AC007384.1, AC007389.5, AC007390.2, AC007405.2, AC007405.3, AC007423.1, AC007448.3, AC007463.1, AC007491.1, AC007493.2, AC007495.1,
AC007496.2, AC007513.1, AC007540.1, AC007546.1, AC007556.1, AC007557.3, AC007563.2, AC007570.1, AC007601.2, AC007603.1, AC007608.2, AC007610.2, AC007620.2, AC007637.1, AC007639.1, AC007652.1, AC007656.2, AC007663.3, AC007684.2, AC007686.2, AC007686.3, AC007728.3, AC007731.3, AC007780.1, AC007785.1,
AC007786.3, AC007787.1, AC007834.1, AC007861.2, AC007879.2, AC007879.3, AC007879.4, AC007881.2, AC007881.3, AC007922.1, AC007922.3, AC007923.4, AC007950.2, AC007952.4, AC007953.1, AC007991.2, AC007991.3, AC007993.2, AC007996.1, AC007998.4, AC008035.1, AC008040.5, AC008050.1, AC008060.2, AC008060.4,
AC008063.2, AC008067.1, AC008073.1, AC008079.1, AC008083.2, AC008083.3, AC008115.1, AC008115.3, AC008115.4, AC008147.1, AC008149.1, AC008164.1, AC008250.2, AC008264.2, AC008269.1, AC008269.2, AC008278.1, AC008280.3, AC008395.1, AC008403.3, AC008406.2, AC008406.3, AC008429.3, AC008434.1, AC008438.2,
AC008443.3, AC008443.4, AC008494.3, AC008507.2, AC008522.1, AC008525.2, AC008539.1, AC008543.5, AC008555.3, AC008567.2, AC008569.1, AC008572.1, AC008581.1, AC008588.1, AC008592.2, AC008608.2, AC008622.2, AC008632.1, AC008635.1, AC008652.1, AC008655.2, AC008659.1, AC008662.1, AC008667.1, AC008667.3,
AC008667.4, AC008676.1, AC008686.1, AC008700.1, AC008703.1, AC008731.1, AC008734.2, AC008735.1, AC008735.2, AC008735.4, AC008736.2, AC008738.1, AC008738.2, AC008738.3, AC008738.5, AC008738.7, AC008741.1, AC008743.1, AC008750.5, AC008753.2, AC008760.2, AC008763.1, AC008764.5, AC008764.6, AC008764.7,
AC008781.3, AC008799.2, AC008808.1, AC008808.2, AC008825.1, AC008840.1, AC008852.1, AC008870.3, AC008875.1, AC008878.3, AC008878.4, AC008894.1, AC008897.2, AC008897.3, AC008906.2, AC008937.1, AC008948.1, AC008966.2, AC008992.1, AC009034.1, AC009035.1, AC009039.1, AC009041.1, AC009053.2, AC009054.2,
AC009061.1, AC009063.1, AC009065.1, AC009065.5, AC009065.7, AC009075.1, AC009086.2, AC009087.1, AC009088.3, AC009093.2, AC009093.4, AC009097.3, AC009097.4, AC009102.2, AC009107.1, AC009113.2, AC009118.2, AC009119.2, AC009120.2, AC009126.1, AC009127.1, AC009133.2, AC009133.3, AC009133.4, AC009137.1,
AC009148.1, AC009159.1, AC009163.4, AC009163.7, AC009229.1, AC009229.3, AC009237.15, AC009242.1, AC009262.1, AC009271.1, AC009292.2, AC009305.1, AC009309.1, AC009318.2, AC009318.4, AC009336.2, AC009403.2, AC009432.1, AC009464.1, AC009486.1, AC009487.1, AC009487.3, AC009495.3, AC009505.1, AC009509.2,
AC009511.2, AC009522.1, AC009542.1, AC009560.1, AC009570.1, AC009623.2, AC009630.2, AC009630.3, AC009652.1, AC009686.1, AC009686.2, AC009704.2, AC009716.1, AC009720.1, AC009779.5, AC009806.1, AC009812.1, AC009831.1, AC009902.3, AC009948.2, AC009948.3, AC009950.1, AC009951.5, AC009955.3, AC009961.1,
AC010132.4, AC010139.1, AC010145.1, AC010157.1, AC010196.1, AC010198.1, AC010201.1, AC010205.1, AC010223.1, AC010247.2, AC010266.1, AC010271.2, AC010273.2, AC010280.1, AC010307.3, AC010319.3, AC010319.5, AC010320.1, AC010325.2, AC010326.3, AC010327.5, AC010333.3, AC010335.1, AC010336.1, AC010336.2,
AC010336.3, AC010336.6, AC010406.1, AC010422.2, AC010445.1, AC010485.1, AC010487.3, AC010504.1, AC010519.1, AC010525.1, AC010536.2, AC010536.3, AC010542.2, AC010542.4, AC010542.5, AC010547.2, AC010551.1, AC010551.2, AC010551.3, AC010618.2, AC010624.2, AC010632.1, AC010634.1, AC010641.1, AC010654.1,
AC010680.1, AC010680.5, AC010719.1, AC010729.2, AC010731.2, AC010735.2, AC010737.1, AC010745.3, AC010745.4, AC010761.1, AC010761.2, AC010761.5, AC010761.6, AC010768.2, AC010834.1, AC010883.1, AC010894.3, AC010907.2, AC010913.1, AC010969.1, AC010973.1, AC010973.2, AC010976.1, AC010980.1, AC010997.2,
AC010997.3, AC010997.5, AC011005.4, AC011120.1, AC011257.1, AC011287.1, AC011287.2, AC011333.1, AC011337.1, AC011363.1, AC011374.1, AC011374.2, AC011396.1, AC011396.3, AC011442.1, AC011445.1, AC011445.2, AC011450.1, AC011455.1, AC011456.1, AC011461.1, AC011462.2, AC011462.4, AC011466.1, AC011466.3,
AC011468.3, AC011468.5, AC011472.3, AC011474.2, AC011479.2, AC011479.3, AC011481.1, AC011484.1, AC011491.3, AC011497.1, AC011498.1, AC011498.2, AC011498.3, AC011498.6, AC011500.3, AC011510.1, AC011511.3, AC011516.1, AC011518.1, AC011601.1, AC011603.3, AC011611.2, AC011676.1, AC011676.4, AC011700.1,
AC011726.3, AC011731.1, AC011747.2, AC011754.1, AC011773.1, AC011815.1, AC011815.2, AC011824.1, AC011825.2, AC011840.3, AC011840.4, AC011899.3, AC011912.1, AC011933.2, AC011939.2, AC011978.2, AC011990.1, AC011998.3, AC012065.1, AC012073.1, AC012150.1, AC012150.2, AC012157.2, AC012181.1, AC012181.2,
AC012184.1, AC012213.2, AC012254.1, AC012291.2, AC012306.2, AC012307.1, AC012313.7, AC012313.9, AC012317.1, AC012322.1, AC012355.1, AC012358.3, AC012363.1, AC012363.2, AC012366.1, AC012368.1, AC012370.1, AC012414.5, AC012442.2, AC012456.2, AC012467.1, AC012485.1, AC012501.2, AC012507.3, AC012508.1,
AC012508.2, AC012510.1, AC012513.1, AC012531.1, AC012555.2, AC012557.1, AC012557.2, AC012560.1, AC012564.1, AC012574.1, AC012615.1, AC012615.2, AC012615.4, AC012615.5, AC012640.1, AC012676.1, AC012676.3, AC013286.1, AC013356.3, AC013394.1, AC013403.2, AC013436.1, AC013437.1, AC013451.2, AC013472.2,
AC013549.4, AC013553.3, AC013564.1, AC013565.3, AC013644.1, AC013714.1, AC013724.1, AC013726.1, AC013731.1, AC013733.1, AC013762.1, AC015468.3, AC015574.1, AC015631.1, AC015660.3, AC015712.1, AC015712.4, AC015712.7, AC015722.2, AC015726.1, AC015726.2, AC015795.1, AC015802.1, AC015802.4, AC015802.5,
AC015813.1, AC015813.4, AC015819.1, AC015819.2, AC015845.2, AC015849.2, AC015853.1, AC015853.2, AC015871.4, AC015878.2, AC015908.4, AC015909.3, AC015909.4, AC015911.2, AC015912.1, AC015912.3, AC015917.2, AC015923.1, AC015967.1, AC015977.2, AC016027.1, AC016027.3, AC016152.1, AC016168.1, AC016229.2,
AC016257.1, AC016383.1, AC016394.2, AC016396.2, AC016405.2, AC016526.4, AC016556.1, AC016586.1, AC016687.2, AC016700.3, AC016716.2, AC016722.1, AC016735.1, AC016737.2, AC016738.1, AC016745.2, AC016747.3, AC016751.1, AC016773.1, AC016831.1, AC016831.6, AC016866.2, AC016876.3, AC016877.3, AC016885.2,
AC017015.2, AC017053.1, AC017074.2, AC017083.1, AC017083.2, AC017100.1, AC017104.1, AC017104.3, AC017116.1, AC018362.2, AC018445.1, AC018450.1, AC018495.1, AC018511.2, AC018521.2, AC018521.3, AC018521.4, AC018521.7, AC018529.1, AC018552.2, AC018552.3, AC018553.1, AC018553.2, AC018558.1, AC018558.2,
AC018607.1, AC018616.1, AC018635.2, AC018648.1, AC018653.1, AC018653.3, AC018680.1, AC018685.1, AC018685.2, AC018690.1, AC018695.6, AC018730.1, AC018731.1, AC018755.1, AC018761.2, AC018761.3, AC018761.4, AC018766.1, AC018767.3, AC018809.1, AC018814.1, AC018866.1, AC018904.2, AC018926.2, AC018926.3,
AC019080.5, AC019103.1, AC019118.2, AC019130.1, AC019131.1, AC019193.2, AC019197.1, AC019209.1, AC019211.1, AC019254.1, AC019254.2, AC019257.2, AC019294.3, AC019349.1, AC020551.1, AC020558.1, AC020558.2, AC020559.1, AC020611.2, AC020612.3, AC020658.5, AC020659.2, AC020743.1, AC020743.2, AC020743.3,
AC020765.2, AC020891.1, AC020900.1, AC020905.1, AC020907.4, AC020910.5, AC020913.1, AC020913.3, AC020922.3, AC020922.4, AC020928.2, AC020931.1, AC020934.2, AC020978.4, AC020978.5, AC021016.3, AC021087.4, AC021134.1, AC021188.1, AC021242.3, AC021351.1, AC021422.1, AC021439.1, AC021491.1, AC021534.1,
AC021549.1, AC021594.1, AC021594.2, AC021678.2, AC021739.2, AC021739.5, AC021818.1, AC022007.1, AC022031.1, AC022034.4, AC022098.2, AC022098.4, AC022113.1, AC022144.1, AC022146.2, AC022148.1, AC022148.2, AC022150.1, AC022154.1, AC022167.1, AC022167.2, AC022182.1, AC022182.2, AC022188.1, AC022201.1,
AC022201.2, AC022211.1, AC022211.3, AC022306.3, AC022364.1, AC022400.2, AC022447.5, AC022498.1, AC022509.3, AC022509.4, AC022535.1, AC022613.2, AC022679.2, AC022706.1, AC022726.1, AC022726.2, AC022733.2, AC022762.1, AC022762.2, AC022778.1, AC022784.2, AC022784.3, AC022784.6, AC022858.1, AC022884.1,
AC022898.2, AC022903.1, AC022915.3, AC022916.1, AC022916.4, AC022929.1, AC022966.1, AC022973.5, AC023034.1, AC023043.4, AC023051.1, AC023078.1, AC023128.1, AC023137.1, AC023158.2, AC023300.1, AC023302.1, AC023310.4, AC023347.1, AC023389.1, AC023481.1, AC023509.3, AC023632.6, AC023669.1, AC023762.1,
AC023790.2, AC023794.5, AC023813.1, AC023813.3, AC023824.1, AC023825.2, AC023906.2, AC023906.3, AC023946.1, AC024257.1, AC024257.5, AC024267.6, AC024361.1, AC024361.3, AC024451.4, AC024475.1, AC024560.1, AC024575.1, AC024579.1, AC024610.2, AC024614.4, AC024619.1, AC024619.2, AC024651.2, AC024681.2,
AC024884.2, AC024909.1, AC025031.4, AC025048.1, AC025154.1, AC025162.1, AC025162.2, AC025165.5, AC025171.4, AC025183.3, AC025187.1, AC025257.1, AC025259.1, AC025262.1, AC025265.2, AC025271.3, AC025280.1, AC025283.2, AC025287.2, AC025366.1, AC025370.1, AC025437.1, AC025437.3, AC025437.4, AC025437.5,
AC025442.1, AC025465.1, AC025465.4, AC025539.1, AC025575.1, AC025576.2, AC025580.3, AC025741.1, AC025752.1, AC025754.1, AC025766.1, AC025810.1, AC025822.2, AC025857.2, AC025887.1, AC025918.1, AC025946.1, AC026124.1, AC026124.2, AC026191.1, AC026202.2, AC026202.3, AC026336.2, AC026336.3, AC026347.1,
AC026353.1, AC026355.2, AC026355.3, AC026367.3, AC026368.1, AC026401.2, AC026458.2, AC026462.4, AC026469.1, AC026470.2, AC026470.3, AC026471.1, AC026471.3, AC026471.4, AC026471.5, AC026495.1, AC026523.1, AC026583.1, AC026585.1, AC026620.1, AC026691.1, AC026726.1, AC026740.1, AC026765.2, AC026770.1,
AC026780.2, AC026782.2, AC026785.3, AC026803.1, AC026803.2, AC026950.2, AC026954.3, AC026979.1, AC027018.1, AC027020.2, AC027031.2, AC027088.1, AC027097.2, AC027243.1, AC027243.2, AC027277.2, AC027279.1, AC027279.2, AC027290.1, AC027307.1, AC027307.3, AC027335.1, AC027373.1, AC027449.1, AC027451.1,
AC027541.1, AC027575.2, AC027601.3, AC027601.4, AC027644.3, AC027682.2, AC027682.3, AC027682.4, AC027682.5, AC027682.6, AC027688.1, AC027698.1, AC027763.2, AC027796.1, AC027801.1, AC027801.3, AC027801.4, AC027808.2, AC034102.3, AC034102.4, AC034102.6, AC034102.7, AC034114.2, AC034187.1, AC034195.1,
AC034198.2, AC034206.1, AC034213.1, AC034223.2, AC034226.1, AC034236.3, AC034238.2, AC034238.3, AC034245.1, AC035139.1, AC036222.1, AC036222.2, AC037459.2, AC037459.3, AC039056.1, AC039056.2, AC040169.3, AC040174.1, AC040904.1, AC040914.1, AC040934.1, AC040977.1, AC044802.2, AC044839.2, AC044849.1,
AC044873.1, AC046130.2, AC046158.2, AC048341.2, AC048344.4, AC048382.6, AC048383.1, AC051618.1, AC051619.4, AC051619.6, AC051619.7, AC051619.8, AC051649.1, AC053503.4, AC053503.5, AC055716.3, AC055717.2, AC055720.2, AC055764.2, AC055811.1, AC055811.3, AC058791.1, AC060234.3, AC060765.1, AC060766.4,
AC060766.6, AC061709.2, AC061961.1, AC061975.1, AC061975.4, AC062020.1, AC063923.2, AC063926.1, AC063943.1, AC063962.1, AC063965.1, AC063976.1, AC063977.6, AC063979.2, AC064801.1, AC064805.1, AC064807.2, AC064807.3, AC064834.1, AC064836.2, AC064836.3, AC066612.2, AC067750.1, AC067751.1, AC067817.2,
AC067852.3, AC067930.1, AC067930.3, AC067960.1, AC067969.2, AC068014.1, AC068025.1, AC068025.2, AC068057.1, AC068134.2, AC068189.1, AC068196.1, AC068205.1, AC068205.2, AC068234.3, AC068295.1, AC068385.1, AC068389.1, AC068389.2, AC068413.1, AC068418.1, AC068473.2, AC068473.5, AC068492.1, AC068580.1,
AC068594.1, AC068672.1, AC068675.1, AC068724.1, AC068726.1, AC068790.2, AC068790.3, AC068790.6, AC068790.7, AC068792.1, AC068831.6, AC068898.1, AC068898.2, AC068987.2, AC068993.2, AC069079.1, AC069114.1, AC069120.1, AC069133.1, AC069148.1, AC069185.1, AC069209.1, AC069213.1, AC069234.1, AC069234.2,
AC069234.4, AC069234.5, AC069285.2, AC069287.2, AC069503.1, AC069503.3, AC069542.2, AC072039.2, AC072062.1, AC073046.1, AC073050.1, AC073052.2, AC073062.1, AC073094.1, AC073133.2, AC073176.1, AC073263.1, AC073263.2, AC073283.2, AC073288.1, AC073288.2, AC073314.1, AC073316.2, AC073321.1, AC073323.1,
AC073333.1, AC073342.2, AC073343.2, AC073359.2, AC073367.1, AC073389.1, AC073429.1, AC073508.3, AC073525.1, AC073530.1, AC073575.2, AC073578.2, AC073610.2, AC073626.1, AC073655.1, AC073655.2, AC073657.1, AC073842.1, AC073842.2, AC073862.1, AC073896.4, AC073896.5, AC073912.2, AC073957.1, AC073957.2,
AC073987.1, AC074011.1, AC074029.3, AC074031.1, AC074032.1, AC074044.1, AC074050.2, AC074050.3, AC074050.4, AC074099.1, AC074131.1, AC074135.1, AC074135.2, AC074138.1, AC074183.1, AC074194.1, AC074212.1, AC074257.1, AC074286.1, AC074327.1, AC076968.1, AC077690.1, AC078789.1, AC078795.1, AC078802.1,
AC078814.1, AC078828.1, AC078846.1, AC078850.2, AC078852.2, AC078880.4, AC078883.2, AC078889.1, AC078909.1, AC078909.2, AC078922.1, AC078929.1, AC078962.2, AC078962.3, AC079015.1, AC079031.1, AC079031.2, AC079075.1, AC079171.1, AC079174.1, AC079305.1, AC079305.3, AC079313.2, AC079322.1, AC079336.1,
AC079336.4, AC079352.1, AC079384.1, AC079385.2, AC079411.1, AC079414.1, AC079414.3, AC079447.1, AC079584.1, AC079598.1, AC079610.1, AC079612.2, AC079766.1, AC079779.1, AC079790.1, AC079793.1, AC079834.2, AC079949.1, AC079949.2, AC080013.5, AC080013.6, AC080038.2, AC080075.1, AC080078.1, AC080129.1,
AC080188.1, AC082651.4, AC083836.1, AC083841.2, AC083841.3, AC083843.2, AC083862.2, AC083864.1, AC083880.1, AC083900.1, AC084018.1, AC084018.2, AC084024.3, AC084036.1, AC084082.1, AC084116.1, AC084125.1, AC084125.3, AC084125.4, AC084211.1, AC084262.1, AC084291.1, AC084346.1, AC084398.2, AC084756.1,
AC084781.1, AC084809.1, AC084819.1, AC084864.1, AC084871.1, AC084876.1, AC087164.1, AC087190.2, AC087222.1, AC087235.2, AC087239.1, AC087257.1, AC087273.1, AC087276.2, AC087277.1, AC087280.2, AC087284.1, AC087286.1, AC087286.4, AC087289.2, AC087289.4, AC087289.5, AC087292.1, AC087311.2, AC087354.1,
AC087362.1, AC087362.2, AC087386.1, AC087388.1, AC087392.5, AC087393.2, AC087399.1, AC087439.1, AC087477.5, AC087481.3, AC087500.2, AC087501.3, AC087521.3, AC087588.2, AC087612.1, AC087620.1, AC087623.1, AC087623.2, AC087627.1, AC087672.1, AC087741.1, AC087742.1, AC087749.2, AC087752.3, AC087854.1,
AC089998.2, AC089999.2, AC090044.1, AC090049.1, AC090099.1, AC090115.1, AC090116.1, AC090150.2, AC090164.2, AC090164.3, AC090198.1, AC090206.1, AC090213.1, AC090220.1, AC090229.1, AC090246.1, AC090260.1, AC090286.1, AC090340.1, AC090360.1, AC090409.1, AC090506.1, AC090510.2, AC090510.3, AC090517.2,
AC090519.2, AC090527.3, AC090559.2, AC090572.3, AC090578.2, AC090587.2, AC090607.5, AC090617.1, AC090630.1, AC090680.1, AC090692.1, AC090696.1, AC090753.1, AC090791.1, AC090802.1, AC090826.2, AC090844.2, AC090907.1, AC090912.1, AC090922.1, AC090948.1, AC090948.2, AC090952.2, AC090957.1, AC090970.2,
AC090983.1, AC091027.1, AC091027.2, AC091043.1, AC091045.1, AC091053.1, AC091059.1, AC091062.1, AC091096.1, AC091132.2, AC091133.1, AC091133.3, AC091152.2, AC091153.2, AC091153.4, AC091173.1, AC091179.1, AC091180.3, AC091180.5, AC091182.2, AC091212.1, AC091271.1, AC091493.1, AC091544.2, AC091544.5,
AC091563.1, AC091564.2, AC091564.5, AC091564.6, AC091588.1, AC091729.2, AC091730.1, AC091736.1, AC091820.2, AC091849.2, AC091917.1, AC091965.1, AC091965.4, AC091979.1, AC091979.2, AC092067.1, AC092068.1, AC092068.2, AC092068.3, AC092069.1, AC092117.1, AC092118.2, AC092119.2, AC092119.3, AC092120.1,
AC092127.1, AC092134.1, AC092138.1, AC092140.1, AC092143.2, AC092155.1, AC092162.2, AC092171.2, AC092171.4, AC092265.1, AC092279.1, AC092295.1, AC092336.1, AC092354.1, AC092354.2, AC092376.1, AC092422.1, AC092431.1, AC092435.1, AC092436.3, AC092447.4, AC092447.8, AC092468.1, AC092535.4, AC092567.1,
AC092574.2, AC092611.2, AC092620.2, AC092634.4, AC092652.2, AC092666.1, AC092667.1, AC092675.2, AC092687.2, AC092718.4, AC092720.1, AC092745.1, AC092746.1, AC092755.1, AC092757.2, AC092794.1, AC092800.1, AC092803.1, AC092807.3, AC092811.1, AC092813.2, AC092828.1, AC092839.2, AC092848.1, AC092849.2,
AC092902.2, AC092920.1, AC092924.1, AC092941.2, AC092944.1, AC092953.2, AC092954.2, AC093010.2, AC093074.1, AC093083.1, AC093117.1, AC093152.1, AC093157.2, AC093248.1, AC093249.2, AC093382.1, AC093423.2, AC093424.1, AC093458.1, AC093459.1, AC093484.2, AC093503.1, AC093503.2, AC093512.1, AC093520.1,
AC093523.1, AC093536.2, AC093585.1, AC093591.2, AC093620.1, AC093627.3, AC093627.7, AC093677.2, AC093689.1, AC093702.1, AC093725.2, AC093732.1, AC093734.1, AC093766.1, AC093788.1, AC093821.1, AC093865.1, AC093904.1, AC093904.4, AC093911.1, AC093915.1, AC093916.1, AC094105.1, AC095050.1, AC095057.2,
AC095057.3, AC096536.2, AC096543.2, AC096558.2, AC096564.2, AC096586.1, AC096588.1, AC096631.1, AC096649.1, AC096677.2, AC096711.2, AC096745.2, AC096759.2, AC096920.1, AC096992.2, AC096996.2, AC097358.2, AC097359.3, AC097372.1, AC097372.2, AC097372.4, AC097375.1, AC097381.3, AC097451.1, AC097468.3,
AC097504.2, AC097534.1, AC097639.1, AC097641.2, AC097713.1, AC097724.1, AC098479.1, AC098587.1, AC098614.1, AC098679.1, AC098820.3, AC098828.2, AC098850.2, AC098859.2, AC098868.1, AC098934.4, AC099063.1, AC099313.1, AC099329.1, AC099343.2, AC099398.1, AC099508.1, AC099509.2, AC099518.2, AC099520.2,
AC099524.1, AC099541.1, AC099552.3, AC099567.1, AC099681.2, AC099681.3, AC099684.3, AC099753.1, AC099786.1, AC099786.3, AC099811.1, AC099811.5, AC100774.1, AC100778.1, AC100778.2, AC100778.3, AC100781.1, AC100786.2, AC100788.1, AC100791.1, AC100791.2, AC100791.3, AC100793.2, AC100801.1, AC100803.3,
AC100810.3, AC100814.1, AC100830.2, AC100832.2, AC100835.1, AC100843.1, AC100861.2, AC100863.1, AC100871.2, AC100872.2, AC102941.1, AC102953.2, AC103409.1, AC103563.2, AC103591.3, AC103681.2, AC103702.1, AC103724.3, AC103739.1, AC103739.2, AC103740.2, AC103796.1, AC103843.1, AC103855.3, AC103858.2,
AC103876.1, AC103925.1, AC103952.1, AC103987.2, AC103993.1, AC104002.3, AC104012.1, AC104063.1, AC104066.3, AC104113.1, AC104117.3, AC104119.1, AC104123.1, AC104129.1, AC104151.1, AC104184.1, AC104187.1, AC104237.1, AC104316.2, AC104350.1, AC104365.3, AC104389.2, AC104389.5, AC104417.2, AC104458.1,
AC104463.1, AC104472.1, AC104506.1, AC104521.1, AC104532.2, AC104534.1, AC104564.2, AC104564.3, AC104564.4, AC104564.5, AC104640.1, AC104662.2, AC104664.1, AC104667.1, AC104695.3, AC104695.4, AC104758.2, AC104758.4, AC104758.5, AC104794.2, AC104819.3, AC104825.1, AC104836.1, AC104961.1, AC104982.2,
AC104984.2, AC104984.5, AC104985.1, AC104985.2, AC105020.1, AC105020.5, AC105020.6, AC105094.2, AC105105.1, AC105105.3, AC105137.2, AC105150.1, AC105180.1, AC105206.1, AC105219.2, AC105219.3, AC105265.4, AC105275.1, AC105275.2, AC105339.3, AC105345.1, AC105384.1, AC105390.1, AC105393.1, AC105393.2,
AC105398.1, AC105450.1, AC105924.1, AC105935.1, AC105935.2, AC106028.2, AC106028.3, AC106028.4, AC106028.5, AC106037.3, AC106052.1, AC106706.1, AC106712.1, AC106738.1, AC106739.1, AC106745.1, AC106782.5, AC106789.1, AC106795.3, AC106798.1, AC106799.1, AC106820.3, AC106820.4, AC106870.1, AC106871.1,
AC106872.9, AC106874.1, AC106875.2, AC106886.3, AC107021.1, AC107068.1, AC107074.1, AC107081.2, AC107214.2, AC107294.1, AC107294.3, AC107373.2, AC107375.1, AC107882.1, AC107892.1, AC107909.1, AC107973.1, AC107980.1, AC107993.1, AC108002.1, AC108025.1, AC108058.1, AC108102.1, AC108134.2, AC108134.3,
AC108136.1, AC108142.1, AC108449.1, AC108449.2, AC108449.3, AC108463.2, AC108463.3, AC108488.1, AC108488.2, AC108673.2, AC108693.2, AC108727.2, AC108751.4, AC108752.1, AC108863.2, AC108865.1, AC108865.2, AC108868.2, AC109309.1, AC109322.1, AC109349.1, AC109460.1, AC109462.1, AC109462.2, AC109462.3,
AC109464.2, AC109479.3, AC109492.1, AC109927.2, AC110011.1, AC110058.1, AC110285.4, AC110285.5, AC110285.6, AC110491.1, AC110769.1, AC110769.2, AC110792.3, AC111152.2, AC111170.1, AC111170.2, AC111182.1, AC111194.1, AC112176.1, AC112187.3, AC112219.2, AC112220.2, AC112236.2, AC112693.3, AC112721.2,
AC112907.1, AC112907.3, AC113133.1, AC113139.1, AC113143.1, AC113189.1, AC113192.1, AC113194.1, AC113361.1, AC113391.1, AC113391.2, AC113398.2, AC113607.1, AC113608.2, AC113615.1, AC114271.1, AC114284.1, AC114341.1, AC114401.1, AC114488.3, AC114489.1, AC114550.2, AC114550.3, AC114730.1, AC114730.2,
AC114737.3, AC114741.1, AC114781.2, AC114803.1, AC114954.1, AC114956.1, AC114956.3, AC115099.1, AC115102.1, AC115618.1, AC115618.2, AC116021.1, AC116025.2, AC116036.2, AC116158.1, AC116337.3, AC116348.1, AC116348.3, AC116351.2, AC116366.1, AC116667.1, AC116913.1, AC117383.1, AC117394.2, AC117465.1,
AC117473.1, AC117498.1, AC117945.1, AC118344.1, AC118345.1, AC118553.1, AC118653.1, AC118658.1, AC118754.2, AC118755.2, AC118758.3, AC119396.1, AC119403.1, AC119424.1, AC119427.1, AC119677.1, AC119868.2, AC120024.1, AC120042.1, AC120053.1, AC120114.2, AC120498.10, AC120498.2, AC120498.6, AC120498.9,
AC121338.1, AC121338.2, AC121757.1, AC121761.2, AC121764.1, AC122134.1, AC122138.1, AC122688.2, AC122710.1, AC123595.1, AC123595.2, AC123768.2, AC123912.1, AC123912.2, AC123912.4, AC124066.1, AC124067.1, AC124067.4, AC124069.1, AC124276.1, AC124283.1, AC124283.3, AC124319.2, AC124784.1, AC124798.1,
AC125421.1, AC125421.2, AC125494.1, AC125603.1, AC125603.3, AC125611.3, AC125613.1, AC125807.2, AC126175.2, AC126177.3, AC126177.8, AC126178.1, AC126407.1, AC126696.1, AC126763.1, AC126768.1, AC126768.2, AC126773.3, AC126773.6, AC127002.2, AC127024.2, AC127024.3, AC127024.4, AC127024.6, AC127029.2

Factor: RUNX1 (RUNX family transcription factor 1)
